# TFAM

Organism: Homo sapiens
Source: miEAA, miRTarBase mature

microRNAs (60):
- hsa-miR-142-5p
- hsa-miR-3690
- hsa-miR-499a-5p
- hsa-miR-101-5p
- hsa-miR-4662a-3p
- hsa-miR-5590-3p
- hsa-miR-448
- hsa-miR-26a-5p
- hsa-miR-106b-5p
- hsa-miR-519b-3p
- hsa-miR-519d-3p
- hsa-miR-4677-3p
- hsa-miR-1-3p
- hsa-miR-200a-3p
- hsa-miR-8085
- hsa-miR-4432
- hsa-miR-1182
- hsa-miR-494-3p
- hsa-miR-6788-5p
- hsa-miR-20a-5p
- hsa-miR-6783-3p
- hsa-miR-199a-3p
- hsa-miR-3912-3p
- hsa-miR-484
- hsa-miR-203b-3p
- hsa-miR-4424
- hsa-miR-2054
- hsa-miR-6083
- hsa-miR-1343-3p
- hsa-miR-337-3p
- hsa-miR-34a-5p
- hsa-miR-6128
- hsa-miR-8064
- hsa-miR-1178-5p
- hsa-miR-93-5p
- hsa-miR-3609
- hsa-miR-30c-2-3p
- hsa-miR-4796-3p
- hsa-miR-8485
- hsa-miR-106a-5p
- hsa-miR-17-5p
- hsa-miR-206
- hsa-miR-548ah-5p
- hsa-miR-4719
- hsa-miR-4679
- hsa-miR-6878-5p
- hsa-miR-155-5p
- hsa-miR-6731-5p
- hsa-miR-6767-3p
- hsa-miR-519c-3p
- hsa-miR-4254
- hsa-miR-526b-3p
- hsa-miR-20b-5p
- hsa-miR-519a-3p
- hsa-miR-30c-1-3p
- hsa-miR-6871-5p
- hsa-miR-613
- hsa-miR-8087
- hsa-miR-92a-3p
- hsa-miR-15a-3p
